# ZNF571

Organism: Homo sapiens
Source: miEAA, miRTarBase mature

microRNAs (2):
hsa-miR-221-3p hsa-miR-375-3p
